Organism: Mus musculus (genes given as human orthologs)
Source: ChEA3, literature ChIP-seq library
Content: genes bound by the factor in one published ChIP-seq study

Putative targets (175):
ACSBG1 GRB10 THBS2 CDC42EP3 TMPRSS13 ALDH9A1 CSRP2 SVEP1 CRABP1 PDGFRA OLFML3 MYL7 HTATIP2 NPNT HADHB AEBP1 TRAPPC2L ADAMTS2 ADORA2B ADGRA2 MFAP2 SH3BP5 KCNK1 OXCT1 TINAGL1
PRKCA SLC43A2 UPK1B BRIP1 LSP1 PCOLCE FST FOS CGREF1 BDKRB2 DNASE1L2 PHGDH ABHD14B POSTN ADGRE5 MASP1 KIF21B ARSK ADH7 PHLDA2 ETFB TEAD2 ABHD6 THY1 MSMO1
SDCBP2 HSD17B7 CBS DNA2 FAM20A ARHGDIB RIPOR2 RGS17 TLN2 SYNGR1 MSLNL SHROOM3 DIRAS2 DPY19L3 MEIS3 TRIB3 SNAI3 PPARD POLA1 FOXN1 SDHD WIPI1 E2F8 MFGE8 LRRC17
PCK2 FBLN5 ZFP30 IRF3 SLC29A1 ALOXE3 SLC45A3 RSAD1 DEPDC7 AGRN HADHA KIT CRIP2 UNC5B UEVLD TRIP13 GPR50 SLC26A9 ERCC2 TSEN2 IL24 PLIN2 CES5A PLTP ITPR1
HYCC1 PRICKLE1 PLAGL1 LRRC15 HMGCS2 BMAL2 TMEM125 PLOD1 GGCT SLC2A9 LANCL1 FLVCR2 TULP3 GPR153 ADM2 PLA2G4A PMP22 BBS9 LAX1 SLC28A3 MORN4 PTPRU KRTDAP HSDL2 PENK
MTUS1 ANXA6 POP1 DDIT3 COL6A2 CLIP3 ELOVL6 NT5C3A EPB41L3 HTR2A ITPKB THEM5 POLD1 ABHD1 RTN1 CEACAM1 ITGA11 DHDH COL1A1 LIN28B VSNL1 QPCT FHL1 TNFRSF18 CDC23
NGF YOD1 SMOX CACNA1G TGFBI MCAM FADS2 CCND1 CHAC1 SLC4A4 OSGIN1 CARS1 ATP2B4 DBI HEBP1 NPPB ABHD14A HYAL3 NAV1 HERPUD1 FAT4 ARHGEF16 ICAM1 NRP1 ATAD2

Experiment (factor, PMID, method, cell type, species): PPARD 23176727 CHIPSEQ KERATINOCYTES MOUSE
